# D-amino-acid oxidase activity

Organism: Canis lupus familiaris
Source: Gene Ontology annotations
Aspect: molecular function
Evidence codes: IBA biological aspect of ancestor; IEA electronic annotation

Catalysis of the reaction: a D-alpha-amino acid + H2O + O2 = a 2-oxocarboxylate + H2O2 + NH4+.

Genes annotated directly (2):
- DDO (D-aspartate oxidase): enables, IEA
- DAO (D-amino acid oxidase): enables, IEA; IBA

Identifier: GO:0003884
Parent terms: is a primary methylamine oxidase activity
Child terms with annotated genes: D-aspartate oxidase activity (1)
